microRNA set: LIX1
Species: Homo sapiens
Database: miEAA, miRTarBase mature

microRNAs (3):
- hsa-miR-4668-5p
- hsa-miR-561-3p
- hsa-miR-5701
